Organism: Homo sapiens
Source: Probes & Drugs

Targets (4):
- ALDH1A1 (aldehyde dehydrogenase 1 family member A1): biochemical pActivity 4.4
- FTL (ferritin light chain): biochemical pActivity 4.95
- HSD17B10 (hydroxysteroid 17-beta dehydrogenase 10): biochemical pActivity 4.6
- KDM4E (lysine demethylase 4E): biochemical pActivity 4.5

Compound: PD230295
